Organism: Homo sapiens
Source: Human Phenotype Ontology gene annotations

Genes with this phenotype in their diseases (33):
- GDF6 (growth differentiation factor 6): Klippel-Feil syndrome 1, autosomal dominant (OMIM:118100, 9/50)
- CEP152 (centrosomal protein 152): microcephaly 9, primary, autosomal recessive (OMIM:614852, 3/3)
- FGF8 (fibroblast growth factor 8): Kallmann syndrome (ORPHA:478, occasional)
- SEMA3A (semaphorin 3A): Kallmann syndrome (ORPHA:478, occasional)
- SOX10 (SRY-box transcription factor 10): Kallmann syndrome (ORPHA:478, occasional)
- KNL1 (kinetochore scaffold 1): microcephaly 4, primary, autosomal recessive (OMIM:604321)
- WDR11 (WD repeat domain 11): Kallmann syndrome (ORPHA:478, occasional)
- EMX2 (empty spiracles homeobox 2): Kallmann syndrome (ORPHA:478, occasional)
- RAD51 (RAD51 recombinase): Familial congenital mirror movements (ORPHA:238722, frequent); mirror movements 1 (OMIM:157600); mirror movements 2 (OMIM:614508, 10/18)
- FGF17 (fibroblast growth factor 17): Kallmann syndrome (ORPHA:478, occasional)
- CDH2 (cadherin 2): agenesis of corpus callosum, cardiac, ocular, and genital syndrome (OMIM:618929, 1/9)
- SVBP (small vasohibin binding protein): neurodevelopmental disorder with ataxia, hypotonia, and microcephaly (OMIM:618569, 3/8)
- HESX1 (HESX homeobox 1): Kallmann syndrome (ORPHA:478, occasional)
- PROKR2 (prokineticin receptor 2): hypogonadotropic hypogonadism 3 with or without anosmia (OMIM:244200, 2/10); Kallmann syndrome (ORPHA:478, occasional)
- FEZF1 (FEZ family zinc finger 1): Kallmann syndrome (ORPHA:478, occasional)
- FGFR1 (fibroblast growth factor receptor 1): hypogonadotropic hypogonadism 2 with or without anosmia (OMIM:147950); Kallmann syndrome (ORPHA:478, occasional)
- ANOS1 (anosmin 1): hypogonadotropic hypogonadism 1 with or without anosmia (OMIM:308700); Kallmann syndrome (ORPHA:478, occasional)
- TACR3 (tachykinin receptor 3): Kallmann syndrome (ORPHA:478, occasional)
- DUSP6 (dual specificity phosphatase 6): Kallmann syndrome (ORPHA:478, occasional)
- LARGE1 (LARGE xylosyl- and glucuronyltransferase 1): muscular dystrophy-dystroglycanopathy type B6 (OMIM:608840, 1/1)
- SPRY4 (sprouty RTK signaling antagonist 4): Kallmann syndrome (ORPHA:478, occasional)
- ROBO1 (roundabout guidance receptor 1): neurooculorenal syndrome (OMIM:620305, 1/7)
- PROK2 (prokineticin 2): Kallmann syndrome (ORPHA:478, occasional); hypogonadotropic hypogonadism 4 with or without anosmia (OMIM:610628, 1/4)
- DNAL4 (dynein axonemal light chain 4): Familial congenital mirror movements (ORPHA:238722, frequent); mirror movements 3 (OMIM:616059)
- IL17RD (interleukin 17 receptor D): Kallmann syndrome (ORPHA:478, occasional)
- CHD7 (chromodomain helicase DNA binding protein 7): Kallmann syndrome (ORPHA:478, occasional)
- NTN1 (netrin 1): Familial congenital mirror movements (ORPHA:238722, frequent); mirror movements 1 (OMIM:157600); mirror movements 4 (OMIM:618264)
- TMEM147 (transmembrane protein 147): neurodevelopmental disorder with facial dysmorphism, absent language, and pseudo-pelger-huet anomaly (OMIM:620075, 1/23)
- DCC (DCC netrin 1 receptor): Familial congenital mirror movements (ORPHA:238722, frequent); mirror movements 1 (OMIM:157600); gaze palsy, familial horizontal, with progressive scoliosis, 2 (OMIM:617542, 2/3); 1 more
- CCDC141 (coiled-coil domain containing 141): Kallmann syndrome (ORPHA:478, occasional)
- NDNF (neuron derived neurotrophic factor): Kallmann syndrome (ORPHA:478, occasional)
- FLRT3 (fibronectin leucine rich transmembrane protein 3): Kallmann syndrome (ORPHA:478, occasional)
- HS6ST1 (heparan sulfate 6-O-sulfotransferase 1): Kallmann syndrome (ORPHA:478, occasional)

Genes in whose patients this phenotype was looked for and not seen (1):
- SEMA3A : hypogonadotropic hypogonadism 16 with or without anosmia (OMIM:614897, 0/3)

Phenotype: Bimanual synkinesia
Involuntary movements of one hand that accompany and mirror intentional movements of the opposite hand.
Identifier: HP:0001335
Synonyms: Hand mirror movements; Mirror hand movements; Mirror movements
Parent terms: is a Synkinesis
